PMC3102668-pone.0019774.s020.xls-LT2 Vs LT1-down Regulation-Human Gene
Homo sapiens, Enrichr library Rummagene signatures

Study: PMC3102668
Set type: gene sets mined from supplementary tables of open-access papers
Resource: https://rummagene.com/

Labelled down (72):
ABCB1, ACTN1, ALAS1, ALDH1A1, AP1S1, BCL11A, CCNI, CNMD, CSNK1E, CXCL12, DDAH2, DHRS11, DPYSL3, ELAVL4, FADS1, FBXL2, FDFT1, FEZ1, GAP43, GAS2, GET3, GNB2, GTF2A2, HMGCS1, HSF2,
INPPL1, JAK3, LIPA, LUC7L3, LXN, MAP1LC3A, MAPK3, MARCKSL1, MAZ, MPZL2, MSMO1, NECAP2, NUDT21, OLFM1, PACSIN2, PAFAH1B3, PAIP1, PDHB, PLTP, PPIB, PPIL1, PPM1M, PRKCZ, PSMD8, PTN,
PTPRF, RAB1A, RARRES1, RGS4, RRAGB, RSL24D1, RTN3, S100B, SEC62, SLC37A4, STX12, SUMO2, TBCB, TLE5, TPTEP2-CSNK1E, TSPAN7, UBE2S, UBL7, UBXN4, VAT1, WLS, WWP2
